# postsynaptic spectrin-associated cytoskeleton

Organism: Gallus gallus
Source: Gene Ontology annotations
Aspect: cellular component
Evidence codes: IEA electronic annotation

The portion of the spectrin-associated cytoskeleton contained within the postsynapse.

Genes annotated directly (1):
- SPTBN2 (spectrin beta, non-erythrocytic 2): is active in, IEA

Identifier: GO:0099189
Parent terms: is a spectrin-associated cytoskeleton; is a postsynaptic cytoskeleton
